Organism: Homo sapiens
Source: miEAA, NPInter mature

microRNAs (17):
- hsa-miR-1-3p
- hsa-miR-1224-3p
- hsa-miR-1257
- hsa-miR-1324
- hsa-miR-202-3p
- hsa-miR-206
- hsa-miR-26b-3p
- hsa-miR-3143
- hsa-miR-3159
- hsa-miR-3166
- hsa-miR-541-3p
- hsa-miR-545-3p
- hsa-miR-548q
- hsa-miR-613
- hsa-miR-656-3p
- hsa-miR-802
- hsa-miR-873-5p

microRNA set: LUM
